microRNA set: Notch signaling pathway (GO:0007219)
Species: Rattus norvegicus
Database: miEAA, GO Annotations indirect mature

microRNAs (10):
rno-miR-101a-3p, rno-miR-129-5p, rno-miR-132-3p, rno-miR-182, rno-miR-221-3p, rno-miR-222-3p, rno-miR-30a-5p, rno-miR-34a-3p, rno-miR-34a-5p, rno-miR-652-3p
